NCI-H2122
Homo sapiens, Harmonizome dataset COSMIC Cell Line Gene CNV Profiles

Set type: cell line
Association: gene-cell line associations by copy number variation of gene across cell lines
Measurement: copy number variation by microarray

High copy number (24):
C1orf94, MANEAL, DLGAP3, C1orf122, SMIM12, YRDC, ZMYM6, MTF1, GJA9-MYCBP, RHBDL2, PER3P1, SGCZ, TMEM35B, LOC653160, PCAT1, NBEAP1, POTEB, NF1P2, LOC727924, LOC646214, OR4N4, OR4N3P, OR4M2, CXADRP2

Low copy number (4):
RHD, LRP1B, SIGLEC14, FFAR3
